Kinase: ITK (IL2 inducible T cell kinase)
Organism: Homo sapiens
Source: KEA3, PhosphoSitePlus 2021 library
Content: substrates from PhosphoSitePlus

Substrates (9):
BMX, BTK, DEF6, HAVCR2, ITK, LCP2, PLCG1, SIGLEC10, TEC
